Compound: DECERNOTINIB
Species: Homo sapiens
Database: Probes & Drugs

Targets (35):
- PLK4 (polo like kinase 4): biochemical pActivity 5.71
- BMP2K (BMP2 inducible kinase): biochemical pActivity 5.24
- MET (MET proto-oncogene, receptor tyrosine kinase): biochemical pActivity 7.03
- CDC42BPA (CDC42 binding protein kinase alpha): biochemical pActivity 6.25
- TOP2A (DNA topoisomerase II alpha): biochemical pActivity 7.19
- PRKCA (protein kinase C alpha): biochemical pActivity 6.93
- PRKCB (protein kinase C beta): biochemical pActivity 6.37
- JAK3 (Janus kinase 3): inhibitor; biochemical pActivity 8.02; cellular pActivity 8.6; drug target
- PKN1 (protein kinase N1): biochemical pActivity 4.3
- TAOK1 (TAO kinase 1): biochemical pActivity 5.47
- SLK (STE20 like kinase): biochemical pActivity 7.24
- TP53RK (TP53 regulating kinase): biochemical pActivity 5.55
- ROCK1 (Rho associated coiled-coil containing protein kinase 1): biochemical pActivity 4.87
- TOP2B (DNA topoisomerase II beta): biochemical pActivity 6.83
- CDC42BPB (CDC42 binding protein kinase beta): biochemical pActivity 6.94
- JAK1 (Janus kinase 1): inhibitor; biochemical pActivity 7.42; cellular pActivity 7.63
- CDK17 (cyclin dependent kinase 17): biochemical pActivity 6.86
- MARK3 (microtubule affinity regulating kinase 3): biochemical pActivity 6.25
- ABL1 (ABL proto-oncogene 1, non-receptor tyrosine kinase): biochemical pActivity 6.08
- AAK1 (AP2 associated kinase 1): biochemical pActivity 5.37
- CAMK2G (calcium/calmodulin dependent protein kinase II gamma): biochemical pActivity 4.85
- CAMK2D (calcium/calmodulin dependent protein kinase II delta): biochemical pActivity 4.69
- STK26 (serine/threonine kinase 26): biochemical pActivity 5.95
- TNK1 (tyrosine kinase non receptor 1): biochemical pActivity 7.34
- TYK2 (tyrosine kinase 2): biochemical pActivity 5.82
- MARK2 (microtubule affinity regulating kinase 2): biochemical pActivity 5.64
- JAK2 (Janus kinase 2): inhibitor; biochemical pActivity 6.92; cellular pActivity 7.89
- TAOK3 (TAO kinase 3): biochemical pActivity 5.1
- CDK9 (cyclin dependent kinase 9): biochemical pActivity 5.73
- PRKCD (protein kinase C delta): biochemical pActivity 7.17
- ROCK2 (Rho associated coiled-coil containing protein kinase 2): biochemical pActivity 4.25
- MAP3K2 (mitogen-activated protein kinase kinase kinase 2): biochemical pActivity 5.35
- CSNK2A2 (casein kinase 2 alpha 2): biochemical pActivity 5.49
- STK10 (serine/threonine kinase 10): biochemical pActivity 7.15
- ABL2 (ABL proto-oncogene 2, non-receptor tyrosine kinase): biochemical pActivity 5.15
